microRNA set: GO0015269 calcium activated potassium channel activity
Species: Homo sapiens
Database: miEAA, miRWalk GO mature

microRNAs (12):
hsa-miR-1-3p, hsa-miR-124-3p, hsa-miR-15b-5p, hsa-miR-16-5p, hsa-miR-192-5p, hsa-miR-197-3p, hsa-miR-211-5p, hsa-miR-215-5p, hsa-miR-26b-5p, hsa-miR-30a-5p, hsa-miR-335-5p, hsa-miR-375-3p
